# negative regulation of mast cell proliferation

Organism: Bos taurus
Source: Gene Ontology annotations
Aspect: biological process
Evidence codes: IEA electronic annotation; ISS sequence or structural similarity

Any process that stops, prevents or reduces the rate or extent of mast cell proliferation.

Genes annotated directly (1):
- ENPP3 (ectonucleotide pyrophosphatase/phosphodiesterase 3): involved in, ISS; IEA

Identifier: GO:0070667
Synonyms: down regulation of mast cell proliferation; down-regulation of mast cell proliferation; downregulation of mast cell proliferation
Parent terms: is a negative regulation of leukocyte proliferation; is a regulation of mast cell proliferation
Regulates: negatively regulates mast cell proliferation
